Organism: Rattus norvegicus
Source: Gene Ontology annotations
Aspect: biological process
Evidence codes: ISO sequence orthology

Genes annotated directly (2):
- Ins2 (insulin 2): involved in, ISO
- Dock2 (dedicator of cytokinesis 2): acts upstream of or within, ISO

Further genes annotated to more specific terms (119):
Abcc1 Abl1 Abl2 Anxa1 Ap3b1 Armc5 Ascl2 Atf2 Atp7a Bag6 Batf Bcl11b Bcl2 Bcl3 Blm Braf Cd1d1 Cd44 Cdh26 Cdr2 Cebpb Clec2d Clec2d2 Clec2d2l1 Clec2d2l2
Clec2d2l3 Clec2dl1 Clec2g Clec2h Clec4a Clec4a3 Clec4f Cracr2a Ctsl Elf4 Entpd7 Eomes Fosl2 Foxp1 Foxp3 Fut7 Gata3 Gpr18 Gpr183 Hmgb1 Icos Icoslg Ifitm2 Ifitm3 Ifng
Il10 Il12a Il12b Il15 Il18r1 Il21 Il4 Il6 Il6r Irf1 Irf4 Itk Kctd9 Klrb1 Kmt2a Lck Lef1 Lgals5 Ly9 Men1 Mtor Myb Myc Ncor1 Ncr3
Ncr3lg1 Nfkbiz Nkg7 Nkx2-3 Otud5 Pax1 Pdp2 Pik3r1 Pla2g2d Psap Psmb11 Ptcra Ptger4 Rc3h1 Rc3h2 Relb Rhoa Rora Rorc Rpl22 Rsad2 RT1-A2 RT1-CE16 Satb1 Sema4a
Slamf6 Spn Stat1 Stat3 Stat4 Stat6 Stoml2 Syk Tbk1 Tbx21 Tcf7 Tmem98 Tnfsf4 Tnfsf8 Tox Txk Wdfy4 Zap70 Zbtb7b

GO term: alpha-beta T cell activation
The change in morphology and behavior of an alpha-beta T cell resulting from exposure to a mitogen, cytokine, chemokine, cellular ligand, or an antigen for which it is specific.
Identifier: GO:0046631
Synonyms: alpha-beta T lymphocyte activation; alpha-beta T-cell activation; alpha-beta T-lymphocyte activation
Parent terms: is a T cell activation
Child terms with annotated genes: alpha-beta T cell activation involved in immune response (35); CD4-positive, alpha-beta T cell activation (67); CD8-positive, alpha-beta T cell activation (16); alpha-beta T cell differentiation (86); alpha-beta T cell proliferation (4); NK T cell activation (20)
